alpha-1,2-mannosyltransferase activity (GO:0000026)
Homo sapiens, miEAA, GO Annotations indirect mature

microRNAs (107):
hsa-miR-30a-5p hsa-miR-624-3p hsa-miR-3611 hsa-miR-379-3p hsa-miR-548ay-5p hsa-miR-548ar-5p hsa-miR-548ak hsa-miR-3185 hsa-miR-5195-3p hsa-miR-6086 hsa-miR-548y hsa-miR-30c-5p hsa-miR-3160-3p hsa-miR-4512 hsa-miR-6070 hsa-miR-455-3p hsa-miR-4318 hsa-miR-3121-3p hsa-miR-548ap-5p hsa-miR-548j-5p hsa-miR-4768-3p hsa-miR-548h-5p hsa-miR-548am-5p hsa-miR-411-3p hsa-miR-7703
hsa-miR-145-5p hsa-miR-513c-3p hsa-miR-4267 hsa-miR-548ae-5p hsa-miR-302f hsa-miR-548au-5p hsa-miR-4524a-3p hsa-miR-6499-3p hsa-miR-558 hsa-miR-559 hsa-miR-4793-3p hsa-miR-548o-5p hsa-miR-548av-5p hsa-miR-6746-5p hsa-miR-513a-3p hsa-miR-1911-3p hsa-miR-4495 hsa-miR-142-5p hsa-miR-4530 hsa-miR-548d-5p hsa-miR-548k hsa-miR-5588-3p hsa-miR-766-3p hsa-miR-513a-5p hsa-miR-27a-3p
hsa-miR-6516-5p hsa-miR-23a-5p hsa-miR-548as-5p hsa-miR-4252 hsa-miR-30b-5p hsa-miR-6729-5p hsa-miR-1292-3p hsa-miR-375-3p hsa-miR-7977 hsa-miR-23b-5p hsa-miR-4722-5p hsa-miR-3606-3p hsa-miR-4773 hsa-miR-4695-5p hsa-miR-548bb-5p hsa-miR-4649-5p hsa-miR-4266 hsa-miR-27b-3p hsa-miR-431-3p hsa-miR-5590-3p hsa-miR-548c-5p hsa-miR-30e-5p hsa-miR-26b-5p hsa-miR-548aq-5p hsa-miR-9-5p
hsa-miR-7162-3p hsa-miR-548ab hsa-miR-338-3p hsa-miR-6165 hsa-miR-4772-5p hsa-miR-548i hsa-miR-4766-5p hsa-miR-4693-5p hsa-miR-4487 hsa-miR-4779 hsa-miR-6753-5p hsa-miR-5196-3p hsa-miR-548a-5p hsa-miR-548ad-5p hsa-miR-376a-5p hsa-miR-130b-5p hsa-miR-548b-5p hsa-miR-1247-3p hsa-miR-30d-5p hsa-miR-380-3p hsa-miR-873-5p hsa-miR-4793-5p hsa-miR-7-5p hsa-miR-508-5p hsa-miR-548w
hsa-miR-892a hsa-miR-548l hsa-miR-8054 hsa-miR-7160-5p hsa-miR-4257 hsa-miR-377-5p hsa-miR-149-5p
